Organism: Caenorhabditis elegans
Source: WormCat

Genes (9):
C01A2.4, did-2, istr-1, R12C12.5, vps-2, vps-20, vps-24, vps-32.1, vps-60

Category: Trafficking: vesicle targeting/fusion: CHMP
